# PRDM6 (PR/SET domain 6)

Organism: Homo sapiens
Source: ChEA3 tissue library, endocrine glands
Content: genes co-expressed with the factor in samples of this tissue

Co-expressed genes (300):
RPL23AP81, CTC-428G20.1, OR4A46P, AC073869.2, RP11-569G9.7, RPL29P3, RP1-172I22.1, GS1-388B5.1, RP11-229P13.27, RP11-404G16.2, MED15P1, MED15P7, ARRDC5, RP11-210H10__A.1, COX6B1P4, GOLGA8G, GAPDHP75, COX7A2P1, BPIFA1, AC018865.5, RP11-597A11.3, MTND2P21, AC083873.4, ST13P13, AKR1B1P1,
NUTM2G, HMGN1P38, RP11-863K10.4, TUBB8P8, POTEJ, RP11-420K14.6, RP11-685B14.1, PIERCE2, CTD-2620I22.2, AC004987.9, GOLGA8S, RPL34P18, NCOR1P1, PRAMEF19, SIRT3, ST13P19, FATE1, NANOGNB, RP11-30B1.1, RP11-12A2.1, RP13-444K19.1, RP11-76E16.2, RP11-20O24.1, EIF4A2P4, GOLGA2P9,
RPSAP14, FTLP14, ACTG1P12, EVPLL, RP11-439L8.2, CTD-2643K12.1, AIFM3, BLACE, RP11-204C16.4, C11orf65, PRDX1P1, RP3-423B22.5, EPS15P1, SH2D7, CHCHD2P5, TUBBP9, RP11-114G11.3, RP11-136I13.1, RP11-296A18.5, ACOT1, MTND2P29, RP11-831H9.11, RP1-274L7.4, PEX39, SLC33A2,
EEF1A1P36, LSMEM2, AC009961.2, CTB-47B8.1, NPM1P37, RPS4XP7, OR11K1P, BCRP2, PLK5, HSPA8P5, OLFML1, RAX2, RPS7P14, CRADD, MUC4, RPS4XP5, RGS13, AL161905.1, EEF1B2P1, RP11-467L13.5, LA16C-60G3.7, KLRC4-KLRK1, IPPK, RP11-494K3.2, FTLP1,
SNX5P1, RPSAP9, AC005176.2, COX20P1, TMEM140, RPL26P30, RP11-144C15.2, RPL26P19, RP11-119H12.1, XXBAC-BPG246D15.9, AL135787.1, EEF1B2P6, RPL21P32, MRPS7, HMGB1P4, RPL13AP5, CCL15-CCL14, RP11-330L19.1, RP1-181J22.1, C9orf152, RP11-266L9.6, RPS4XP8, RP11-447H19.3, RP11-728K20.1, RPS7P1,
CRYL1, CTNND2, RP11-371E8.4, TOR2A, RP11-79P5.10, SPATA24, EEF1A1P15, RPS2P32, SAXO5, RNF126, ABITRAM, ENDOG, OSCP1, GALT, NNAT, RPL7AP66, PTMAP4, MTATP8P2, RPL7P19, RPS2P7, BRI3BPP1, CTA-963H5.5, ATF4P4, CIB2, GOLGA8F,
HOXA6, RP4-778K6.1, CDADC1, RITA1, SCGB3A2, RPL23AP48, RPUSD3, RP11-435F17.1, RP11-235E17.2, ST13P5, RPL5P1, MAD1L1, RP11-16F15.2, METTL17, PIGU, PARP16, C3orf86P, STX16-NPEPL1, OSGIN1, FYRD1, POU6F2, YWHAZP2, RP11-507E23.1, RP11-474G23.1, IFRD2,
DHPS, BRINP2, GTF3C5, STN1, NACAD, SUPT3H, UBE2SP2, GABRA1, C17orf67, TIMM8BP2, RPL13AP2, PANK4, DNAJB5, ENAM, CTD-3138B18.4, RP11-162P23.2, PSMG3, FZR1, PIH1D1, NUTM2D, ZBTB47, RP11-146N23.1, TXNDC17, RP11-122G18.7, SCGB2B2,
RBKS, SHISA4, TOP3B, MGME1, DENND10, MSRB2, CDC26, UXT, MAP6, RPL13AP6, FTLP2, RP4-614O4.11, TTC23L, FLYWCH1, SPATA33, MOG, KCTD14, C10orf143, RPS2P28, ATP13A5, MEA1, SWSAP1, MAP1LC3A, FTLP6, CD300LG,
ZFAND2A, TARBP2, FRG1CP, ACYP2, SV2B, ITGAE, ARHGAP26, ANTKMT, SNTG1, WSB2, ISY1, TIMM13, SLC35H1, RAMACL, MMAB, RPL37P6, RP11-253E3.1, ANO10, CD320, DDC, NLRP8, ZNF226, TSNARE1, NRXN1, CDR2L,
TNFAIP1, GMDS, MPHOSPH6, ABC7-42391500H16.4, FRG1BP, RP11-624L12.1, NPHP3-ACAD11, CYB5D2, RPL21P122, PHACTR4, PRELID1P1, RP11-597G23.1, MIEF1, CHMP1A, IFT27, RNF7P1, WDR20, RPSAP5, HIGD2A, WDR5B, OR7E94P, BTF3P2, VPS37C, GOLGA6L5P, AMER1,
ZNF836, RP11-480I12.9, TMEM175, UTP3, RP11-1012A1.4, XXYAC-YRM2136_A.2, CTB-159G17.3, RPL7AP4, PCDHB9, P2RY11, CTB-52I2.4, LTK, PRR34, AC073264.10, SMUG1, PRDM14, RNF34, TPI1P2, YEATS4, C5, HMOX2, SDS, MPV17, RP11-112J1.1, FSTL4
